# apical plasma membrane

Organism: Homo sapiens
Source: Harmonizome dataset GO Cellular Component Annotations 2015
Set type: cellular component

The region of the plasma membrane located at the apical end of the cell. (Gene Ontology, GO_0016324)

Genes (253):
DSG2, FOLR1, SLC26A6, SLC6A20, SLC12A2, CBLIF, PLB1, CD34, CDC50A, NOD1, AQP2, KCNK1, MGAM, TRPM6, PTPRO, LZTS1, MLC1, PLET1, ATP2B2, CA4, PRKCZ, ERBB3, SLC26A4, DPP4, ENPEP,
EPCAM, STC1, CYBA, SLC17A3, NHS, F2RL2, KCNN4, SCNN1G, UPK1B, SLC29A4, SLC26A3, UPK3A, SLC7A5, PSEN2, FN1, FZD6, MUC1, SLC5A8, ADRB2, P2RY4, CDHR2, PTK2, AMOTL1, AJAP1, AQP1,
ATP8B1, PKHD1, MUC13, SLC52A3, BMPR2, TF, TCIRG1, KCNMA1, HSP90AB1, DAB2, SLC14A2, RAB27A, SLC23A1, SLC39A4, VANGL2, MYO7B, RHCG, KCNC2, CLCN3, OTOG, SLC5A12, EGFR, GNAT1, RAB27B, NHERF1,
LHFPL5, PDPN, IGFBP2, KCNE1, TMEM114, SPTBN2, SLC34A1, SLC30A5, UPK2, SLC9A1, KNCN, WDPCP, ATP6V1E1, EMP2, PLD1, ABCG8, ANK2, CRIPTO, OSMR, PROM2, SLC1A1, CSPG4, PATJ, DUOX2, ATP1B2,
PRKG2, PROM1, AKR1A1, ABCG5, CUBN, ATP6V0D1, CIB1, PDE4D, SHROOM3, MFRP, AP2A1, PRKAA1, STK26, GPIHBP1, CLDND1, SLC22A5, USH2A, MSN, ABCC6, DUOX1, PRKCI, TJP1, TJP3, SEPTIN7, THY1,
TEK, SCNN1B, MREG, PSEN1, KCNA1, ADGRG2, DPEP1, ATP6V1B1, MAL2, P2RX2, RAPGEF6, AQP6, SLC9A4, AMN, MYO7A, ACY3, GPR143, DSTYK, SI, SLC11A2, DDR2, EZR, SLC26A9, DSG1, ANO1,
AQP5, NHERF2, SHROOM2, SHROOM4, STK39, MAL, TNIK, ATP6V1A, OCLN, GJA1, TRPV5, MARVELD2, PFKM, ATP6V0D2, P2RY6, NOX4, SLC4A7, ABCA7, KCNJ10, CRB1, TLR9, PIP, SLC34A2, CLDN4, GNAT3,
P2RY1, STX3, OXTR, CD9, PODXL, SLC4A5, TMEM235, LRP2, SLC23A2, MUC17, CYP4A11, RAB17, SLC22A12, SLC12A1, SLC10A2, SLC67A1, PDGFRB, CLCA4, SLC2A9, MPDZ, CFTR, NPC1L1, CFAP126, VAMP3, CDH2,
HYAL2, UMOD, CD300LG, SLC46A1, MYO1A, SLC22A4, OTOA, SHANK2, SLC29A1, HAX1, GJB6, IL6R, CYP4F2, CYP4F12, SLC34A3, SLC2A5, CNTFR, RAPGEF2, ADAM17, S100G, SLC17A4, SLC22A13, MIP, CACNB3, SLC5A1,
AMOTL2, NAALADL1, FZD3, ABCC2, PTH1R, GP2, PDZK1, STXBP3, UPK1A, SLC9A3, SLC3A2, ATP1B1, SLC60A2, MTCL1, SLC7A9, ATP6V0A4, SLC12A3, MTDH, CRB3, BST2, SLC22A11, KCNE4, SCNN1A, ATP1A1, MUC20,
CLDN1, LCT, ERBB2

Link: http://amigo.geneontology.org/amigo/term/GO:0016324
